Transcription factor: ZNF664 (zinc finger protein 664)
Species: Homo sapiens
Database: ChEA3 tissue library, upper GI
Content: genes co-expressed with the factor in samples of this tissue

Co-expressed genes (300):
ATXN2L, PKP2, LAPTM4B, RP11-274B21.4, GSR, GANAB, RUSF1, GTF2IP4, RPSAP29, TRAPPC9, YWHAG, UBE2D3P1, POLA1, RP11-458F8.3, RPS2P5, TIMM8BP2, AC011290.5, ATP1A1, EEF2, MYOM2, RP11-124L9.6, NONO, SLC39A14, TVP23C-CDRT4, OGFR,
ZC3H7B, ZNF572, ADAR, RP11-436J20.1, SCRN1, GLUD1, ZNF239, ISY1-RAB43, MTSS2, CANX, HMGA1, BLCAP, HDLBP, ITPRID2, CCDC71, GUSBP9, AHCY, APP, PKDREJ, PDIA3, YBX1, NAA50, RPL34P23, CCDC187, RPL37P15,
EIF4H, LGALS3BP, SUMF2, RP11-598P20.3, CTD-2161E19.1, AGRN, CS, POM121, MMP14, APH1A, RP13-15M17.1, GTF2I, SLC25A5P1, ITGA6, SF3A1, ADGRG1, EEF1A1P29, PRPS1P2, ANXA2P1, NOP9, MARS1, NCAPD2, ALG1L6P, SCD, SEC16A,
EIF4G1, TLCD3A, SSTR5, MLNR, HNRNPK, FAM53A, SNRNP200, HNRNPA1P59, RP11-500M8.7, MSN, LAMA5, AP1B1, TSSK6, BSN, RCC2, RP4-730K3.3, CLSTN1, RP11-577H5.5, TRRAP, VSTM5, STARD7, TEX261, ULBP3, PXN, IARS2,
EEF1A1P16, SEPTIN9, RAVER1, MT-CO1, AC090945.1, PRRC2A, SDHA, ARHGDIA, GDI2, DEPDC7, EGFR, CEP250, ANKRD52, HNRNPA3P3, IARS1, CAPRIN1, RPN2, GEMIN8P4, SH3GL1P3, EIF3FP3, TMEM123, HNRNPCP2, PKM, NUDT4B, NUDT4P2,
UBQLN1, LEMD2, PRNP, ITGB4, MYOF, PRRC2B, CNOT1, FAM120A, DLST, SF1, LMNB1, MAN2A1, NUP210, HSFX1, VAX2, PSMD2, SURF4, PAX7, TIGD3, SRCAP, ZNF260, MYH9, KCNJ5-AS1, ACTR2, RP11-262H14.5,
RP11-989E6.13, CKLF-CMTM1, TSSK5P, COL17A1, SIKE1, EMX1, ACTG1P1, XPOT, ATP5F1B, RP11-343C2.11, RP11-146E13.5, HMX1, EIF3C, RAPGEF1, TP53TG5, HOXD11, SCRIB, SLC25A5P5, SRC, CD276, TPD52L2, HNRNPA1P26, VAMP7, NEK2P4, CAPN1,
TMBIM6, RPS11P7, GPBP1L1, CTNNB1, RFWD3, GJA3, GNAS, SLC7A8, POLR2A, UBE3C, C1QL4, TEX19, B4GALT5, VAV2, HIRA, P4HB, ALX4, SLC9A3P2, KRT74, ATRN, ILRUN, XRCC6P2, SDHAP3, CDV3, PADI3,
XRCC6, RP5-961K14.1, FASN, RP11-40C6.2, MFN2, CHTF8, IQCJ-SCHIP1, PSME2P2, USP32P3, ELF4, AL021546.6, RAD23B, HDGF, N4BP1, GPR39, INHA, NHSL3, MOB1A, AC112229.1, GOLGA8K, DDR1, TMEFF1, SLC16A1, UGT1A6, HNRNPA3P12,
EIF4G2, HNRNPA1P8, MTMR8, SRP9P1, POTEF, SAPCD2, C11orf42, RP11-603B24.2, NOTUM, IGLV5-52, NECAB2, ARHGEF11, PSMC1P1, NUP188, KRT9, KDM1A, COPG1, TLX1, KRT8P48, HOXD13, MTCL2, CCT5, HOXC10, BNIP3P11, MTX1LP,
SF3B3, YWHAZP4, LAMP1, LACTB, RP11-104D3.2, IRAK1, DUSP5P1, ALDH18A1, DIAPH1, LRRN4, ENTPD6, YBX1P2, YWHAZP2, ZNF768, RP11-5P18.10, HOXD12, AARS1, ST13P4, FURIN, ACLY, RPL4P4, CDC25B, LRPPRC, RANGAP1, RP11-977G19.10,
ATN1, AC018641.7, TDRD7, GRHL2, DDX3Y, HSPA9, KLK14, PPP3R1, PDPN, HOXC13, PCNPP1, CDH3, SEC61A1, AC091633.2, PLS3, UBQLN4P1, KCNH4, ACIN1, RP11-390G14.1, UNC13D, WNT3A, F8A3, DAG1, CERS1, ARF3
